GO term: mitotic spindle pole
Species: Rattus norvegicus
Database: Gene Ontology annotations
Description: Either of the ends of a mitotic spindle, a spindle that forms as part of mitosis, where spindle microtubules are organized; usually contains a microtubule organizing center and accessory molecules, spindle microtubules and astral microtubules.
Identifier: GO:0097431
Parent terms: is a spindle pole; part of mitotic spindle
Aspect: cellular component
Evidence codes: IBA biological aspect of ancestor; IDA direct assay; IEA electronic annotation; ISO sequence orthology; ISS sequence or structural similarity

Genes annotated directly (10):
- Lzts2 (leucine zipper tumor suppressor 2): located in, IDA PMID:17351128
- Ik (IK cytokine): colocalizes with, ISS | located in, ISO
- Aspm (assembly factor for spindle microtubules): located in, IDA PMID:17534152; IEA; ISO
- Map10 (microtubule-associated protein 10): is active in, IBA | located in, ISS; ISO
- Rmdn2 (regulator of microtubule dynamics 2): is active in, IBA | located in, ISO
- Mad1l1 (mitotic arrest deficient 1 like 1): colocalizes with, IEA | located in, ISO
- Mapre1 (microtubule-associated protein, RP/EB family, member 1): is active in, ISS; ISO
- Eml1 (EMAP like 1): colocalizes with, ISS | located in, ISO
- Git1 (GIT ArfGAP 1): located in, ISS; IEA; ISO
- Rae1 (ribonucleic acid export 1): located in, ISS; IEA; ISO

Genes annotated directly: located in, ISS; ISO (4):
Smc3 Katna1 Arhgef7 Aurka

Genes annotated directly: located in, ISO (12):
- Nsmce1 (NSE1 component of SMC5/6 complex)
- Plk1 (polo-like kinase 1)
- Nin (ninein)
- Tnks (tankyrase)
- Smc1a (structural maintenance of chromosomes 1A)
- Hsf1 (heat shock transcription factor 1)
- Fam161a (FAM161 centrosomal protein A)
- Kat5 (lysine acetyltransferase 5)
- Katnbl1 (katanin regulatory subunit B1 like 1)
- Gpsm2 (G-protein signaling modulator 2)
- Spag5 (sperm associated antigen 5)
- Stag2 (STAG2 cohesin complex component)

Genes annotated directly: located in, IEA; ISO (7):
- Aurkb (aurora kinase B)
- Bccip (BRCA2 and CDKN1A interacting protein)
- Cntrl (centriolin)
- Kif20b (kinesin family member 20B)
- Mapkbp1 (mitogen activated protein kinase binding protein 1)
- Smc6 (structural maintenance of chromosomes 6)
- Stag1 (STAG1 cohesin complex component)

Genes annotated directly: is active in, IBA | located in, IEA; ISO (5):
- Cdk5rap2 (CDK5 regulatory subunit associated protein 2)
- Numa1 (nuclear mitotic apparatus protein 1)
- Rmdn1 (regulator of microtubule dynamics 1)
- Rmdn3 (regulator of microtubule dynamics 3)
- Sack1d (scaffolding CK1 anchoring protein D)
